Gene list: entrainment of circadian clock
Species: Homo sapiens
Database: Harmonizome dataset GO Biological Process Annotations 2015
Description: The synchronization of a circadian rhythm to environmental time cues such as light. (Gene Ontology, GO_0009649)
Link: http://amigo.geneontology.org/amigo/term/GO:0009649
Set type: biological process

Genes (22):
- ATOH7 (atonal bHLH transcription factor 7)
- BHLHE40 (basic helix-loop-helix family member e40)
- BMAL2 (basic helix-loop-helix ARNT like 2)
- CRTC1 (CREB regulated transcription coactivator 1)
- CRY1 (cryptochrome circadian regulator 1)
- CRY2 (cryptochrome circadian regulator 2)
- FBXL21P (F-box and leucine rich repeat protein 21, pseudogene)
- FBXL3 (F-box and leucine rich repeat protein 3)
- ID2 (inhibitor of DNA binding 2)
- MTA1 (metastasis associated 1)
- NR2F6 (nuclear receptor subfamily 2 group F member 6)
- PER1 (period circadian regulator 1)
- PHLPP1 (PH domain and leucine rich repeat protein phosphatase 1)
- PML (PML nuclear body scaffold)
- PPP1CA (protein phosphatase 1 catalytic subunit alpha)
- PPP1CB (protein phosphatase 1 catalytic subunit beta)
- PPP1CC (protein phosphatase 1 catalytic subunit gamma)
- RBM4 (RNA binding motif protein 4)
- RBM4B (RNA binding motif protein 4B)
- SOX14 (SRY-box transcription factor 14)
- TP53 (tumor protein p53)
- USP2 (ubiquitin specific peptidase 2)
